Organism: Schizosaccharomyces pombe
Source: PomBase single-locus phenotype annotations

Genes whose perturbation gives this phenotype (3):
- trm7 (tRNA 2'-O-ribose methyltransferase): trm7+ (wild_type, Knockdown, cell growth assay) PMID:25404562
- trm732 (tRNA methylation protein): trm732delta (deletion, cell growth assay) PMID:25404562
- trm734 (protein Trm734): trm734delta (deletion, cell growth assay) PMID:25404562

Phenotype: increased tRNA guanosine 1-methylation
A cellular process phenotype observed in the vegetative growth phase of the life cycle in which the posttranscriptional methylation of a guanosine residue in a tRNA molecule to form 1-methylguanosine occurs to a greater extent than normal.
Identifier: FYPO:0007023
Synonyms: increased guanosine N1-methylation; increased tRNA 1-methylguanosine formation; increased tRNA guanosine 1-methylation during vegetative growth; increased tRNA m1G formation
Parent terms: is a abnormal tRNA methylation
